endoplasmic reticulum to Golgi vesicle-mediated transport
Arabidopsis thaliana, Gene Ontology annotations

The directed movement of substances from the endoplasmic reticulum (ER) to the Golgi, mediated by COP II vesicles. Small COP II coated vesicles form from the ER and then fuse directly with the cis-Golgi. Larger structures are transported along microtubules to the cis-Golgi.

Identifier: GO:0006888
Synonyms: anterograde (ER to Golgi) transport; anterograde transport, endoplasmic reticulum to Golgi; anterograde transport, ER to Golgi; anterograde vesicle-mediated transport, endoplasmic reticulum to Golgi; anterograde vesicle-mediated transport, ER to Golgi; endoplasmic reticulum to Golgi transport
Parent terms: is a intracellular transport; is a Golgi vesicle transport
Child terms with annotated genes: COPII-coated vesicle budding (15)
Aspect: biological process
Evidence codes: IBA biological aspect of ancestor; IDA direct assay; IEA electronic annotation; IGI genetic interaction; IMP mutant phenotype; NAS non-traceable author statement; TAS traceable author statement

Genes annotated directly (17):
- AT2G42700 (vesicle docking protein): acts upstream of or within, IMP PMID:24118572; IGI with MAG2 PMID:29868102; IGI with AT5G24350 PMID:29868102
- AT5G24350 (neuroblastoma-amplified sequence protein): acts upstream of or within, IGI with AT2G42700 PMID:29868102
- ATBET12 (Target SNARE coiled-coil domain protein): acts upstream of or within, NAS PMID:11115874
- ATFP8 (Ras-related small GTP-binding family protein): involved in, IMP PMID:19789181
- ATZW10 (centromere/kinetochore protein, putative (ZW10)): acts upstream of or within, IMP PMID:24118572 | involved in, IBA
- ERMO2 (Sec23/Sec24 protein transport family protein): involved in, IMP PMID:19933202; IEA
- GC6 (golgin Putative 6): acts upstream of or within, IMP PMID:20837504 | involved in, IBA
- MAG2 (RINT-1 / TIP-1 family): acts upstream of or within, IMP PMID:17194767
- MVP1 (GDSL-like Lipase/Acylhydrolase superfamily protein): acts upstream of or within, IMP PMID:20626647
- PHF1 (phosphate transporter traffic facilitator1): acts upstream of or within, IMP PMID:16284308 | involved in, IBA
- RA-5 (RAS 5): acts upstream of or within, IDA PMID:11090219; IMP PMID:11090219
- RABB1C (RAB GTPase homolog B1C): acts upstream of or within, TAS PMID:9012859
- RHD3 (Root hair defective 3 GTP-binding protein (RHD3)): acts upstream of or within, IMP PMID:14731265
- SAR1B (secretion-associated RAS 1B): acts upstream of or within, TAS PMID:9159953 | involved in, IBA
- SEC22 (Synaptobrevin family protein): involved in, IMP PMID:21205036; IEA; IBA
- STL2P (SEC12P-like 2 protein): acts upstream of or within, TAS PMID:9159953 | involved in, IBA
- YKT61 (SNARE-like superfamily protein): involved in, IMP PMID:38036295

Genes annotated directly: involved in, IEA (33):
- AT1G05520 (Sec23/Sec24 protein transport family protein)
- AT1G05785 (Got1/Sft2-like vescicle transport protein family)
- AT1G11905 (B-cell receptor-associated protein 31-like protein)
- AT1G18830 (Transducin/WD40 repeat-like superfamily protein)
- AT1G30890 (Integral membrane HRF1 family protein)
- AT1G48440 (B-cell receptor-associated 31-like protein)
- AT1G62020 (Coatomer, alpha subunit)
- AT1G80500 (SNARE-like superfamily protein)
- AT2G18840 (Integral membrane Yip1 family protein)
- AT2G20930 (SNARE-like superfamily protein)
- AT2G21390 (Coatomer, alpha subunit)
- AT2G21630 (Sec23/Sec24 protein transport family protein)
- AT2G27460 (sec23/sec24 transport family protein)
- AT3G03160 (B-cell receptor-associated-like protein)
- AT3G03180 (Got1/Sft2-like vescicle transport protein family)
- AT3G07190 (B-cell receptor-associated protein 31-like protein)
- AT3G17780 (B-cell receptor-associated-like protein)
- AT3G20450 (B-cell receptor-associated protein 31-like protein)
- AT3G23660 (Sec23/Sec24 protein transport family protein)
- AT3G49420 (Got1/Sft2-like vescicle transport protein family)
- AT3G63460 (transducin family protein / WD-40 repeat family protein)
- AT4G01810 (Sec23/Sec24 protein transport family protein)
- AT4G14160 (Sec23/Sec24 protein transport family protein)
- AT4G30260 (Integral membrane Yip1 family protein)
- AT4G32640 (Sec23/Sec24 protein transport family protein)
- AT5G01430 (Got1/Sft2-like vescicle transport protein family)
- AT5G17190 (B-cell receptor-associated-like protein)
- AT5G42570 (B-cell receptor-associated 31-like protein)
- AT5G43670 (Sec23/Sec24 protein transport family protein)
- AT5G48660 (B-cell receptor-associated protein 31-like protein)
- CEF (uncharacterized protein)
- GOS11 (golgi snare 11)
- GOS12 (golgi snare 12)

Genes annotated directly: involved in, IBA (29):
- GC4 (golgin Putative 4)
- AT5G47480 (RGPR-like protein)
- ATSLY1 (Sec1/munc18-like (SM) proteins superfamily)
- SAR2 (secretion-associated RAS super family 2)
- AT1G57620 (emp24/gp25L/p24 family/GOLD family protein)
- AT4G31490 (Coatomer, beta subunit)
- AT2G03290 (emp24/gp25L/p24 family/GOLD family protein)
- p24beta2 (emp24/gp25L/p24 family/GOLD family protein)
- AT4G31480 (Coatomer, beta subunit)
- AT1G14010 (emp24/gp25L/p24 family/GOLD family protein)
- GDAP1 (GRIP-related ARF-binding domain-containing protein 1)
- AT3G10780 (emp24/gp25L/p24 family/GOLD family protein)
- SYP32 (syntaxin of plants 32)
- AT5G05010 (clathrin adaptor complexes medium subunit family protein)
- AT3G29070 (emp24/gp25L/p24 family/GOLD family protein)
- AT1G69460 (emp24/gp25L/p24 family/GOLD family protein)
- AT1G73430 (sec34-like family protein)
- p24delta5 (emp24/gp25L/p24 family/GOLD family protein)
- AT3G05000 (Transport protein particle (TRAPP) component)
- AT5G58030 (Transport protein particle (TRAPP) component)
- RGTA1 (RAB geranylgeranyl transferase alpha subunit 1)
- AT1G26690 (emp24/gp25L/p24 family/GOLD family protein)
- SYP31 (syntaxin of plants 31)
- SARA1A (secretion-associated RAS super family 1)
- AT1G09580 (emp24/gp25L/p24 family/GOLD family protein)
- AT5G47490 (RGPR-like protein)
- AT3G22845 (emp24/gp25L/p24 family/GOLD family protein)
- RGTA2 (RAB geranylgeranyl transferase alpha subunit 2)
- AT2G03040 (emp24/gp25L/p24 family/GOLD family protein)

Genes annotated directly: involved in, IBA; IEA (4):
AT5G50550, AT5G02280, AT5G50650, AT1G51160

Genes annotated directly: involved in, IEA; IBA (4):
- AT2G36300 (Integral membrane Yip1 family protein)
- AT3G52760 (Integral membrane Yip1 family protein)
- AT3G59500 (Integral membrane HRF1 family protein)
- AT5G52270 (SNARE-like superfamily protein)

Further genes annotated to more specific terms (3):
AT2G30050 AT3G01340 TET8
